# ITFG1-AS1

Organism: Homo sapiens
Source: Enrichr library lncHUB lncRNA Co-Expression
Set type: genes whose expression correlates most with the named gene across public RNA-seq samples
Resource: https://amp.pharm.mssm.edu/lnchub/

Genes (100):
- ACAT1 (acetyl-CoA acetyltransferase 1)
- ACSS3 (acyl-CoA synthetase short chain family member 3)
- AMFR (autocrine motility factor receptor)
- ANO5 (anoctamin 5)
- ARL1 (ARF like GTPase 1)
- ATP6AP1 (ATPase H+ transporting accessory protein 1)
- ATP6V0D1 (ATPase H+ transporting V0 subunit d1)
- ATP6V1D (ATPase H+ transporting V1 subunit D)
- ATP6V1E1 (ATPase H+ transporting V1 subunit E1)
- ATP6V1H (ATPase H+ transporting V1 subunit H)
- AUH (AU RNA binding methylglutaconyl-CoA hydratase)
- BORCS7 (BLOC-1 related complex subunit 7)
- BTD (biotinidase)
- CCPG1 (cell cycle progression 1)
- CFAP20 (cilia and flagella associated protein 20)
- CHGB (chromogranin B)
- CLYBL (citramalyl-CoA lyase)
- COQ10B (coenzyme Q10B)
- COX18 (cytochrome c oxidase assembly factor COX18)
- CPEB4 (cytoplasmic polyadenylation element binding protein 4)
- CRADD (CARD and death domain containing adaptor protein)
- CREBL2 (cAMP responsive element binding protein like 2)
- CTAGE1 (cutaneous T cell lymphoma-associated antigen 1)
- DDC (dopa decarboxylase)
- DNAJA2 (DnaJ heat shock protein family (Hsp40) member A2)
- DNAJB9 (DnaJ heat shock protein family (Hsp40) member B9)
- EMC7 (ER membrane protein complex subunit 7)
- FAHD1 (FAH domain containing oxaloacetate decarboxylase 1)
- FAM174A (family with sequence similarity 174 member A)
- FBXL17 (F-box and leucine rich repeat protein 17)
- FBXO8 (F-box protein 8)
- FICD (FIC domain protein adenylyltransferase)
- FITM2 (fat storage inducing transmembrane protein 2)
- GABARAPL1 (GABA type A receptor associated protein like 1)
- GFM2 (GTP dependent ribosome recycling factor mitochondrial GFM2)
- GHITM (growth hormone inducible transmembrane protein)
- GIN1 (gypsy retrotransposon integrase 1)
- GOT1 (glutamic-oxaloacetic transaminase 1)
- GOT2 (glutamic-oxaloacetic transaminase 2)
- GPRASP2 (G protein-coupled receptor associated sorting protein 2)
- HACD3 (3-hydroxyacyl-CoA dehydratase 3)
- HAGH (hydroxyacylglutathione hydrolase)
- HIBADH (3-hydroxyisobutyrate dehydrogenase)
- HSPA9 (heat shock protein family A (Hsp70) member 9)
- ISCA1 (iron-sulfur cluster assembly 1)
- ISCU (iron-sulfur cluster assembly enzyme)
- ITFG1 (integrin alpha FG-GAP repeat containing 1)
- JKAMP (JNK1/MAPK8 associated membrane protein)
- KRT222 (keratin 222)
- LDHD (lactate dehydrogenase D)
- LMBRD1 (LMBR1 domain containing 1)
- LONP2 (lon peptidase 2, peroxisomal)
- MAP1LC3B (microtubule associated protein 1 light chain 3 beta)
- MAP1LC3B2 (microtubule associated protein 1 light chain 3 beta 2)
- MCFD2 (multiple coagulation factor deficiency 2, ER cargo receptor complex subunit)
- MMUT (methylmalonyl-CoA mutase)
- MOCS2 (molybdenum cofactor synthesis 2)
- NDFIP1 (Nedd4 family interacting protein 1)
- NDUFA5 (NADH:ubiquinone oxidoreductase subunit A5)
- NDUFAF1 (NADH:ubiquinone oxidoreductase complex assembly factor 1)
- NFE2L1 (NFE2 like bZIP transcription factor 1)
- NKIRAS1 (NFKB inhibitor interacting Ras like 1)
- NUDT12 (nudix hydrolase 12)
- NUDT7 (nudix hydrolase 7)
- NUDT9 (nudix hydrolase 9)
- OCIAD1 (OCIA domain containing 1)
- OGDHL (oxoglutarate dehydrogenase L)
- PCYOX1 (prenylcysteine oxidase 1)
- PDP2 (pyruvate dehydrogenase phosphatase catalytic subunit 2)
- PEX7 (peroxisomal biogenesis factor 7)
- PGRMC2 (progesterone receptor membrane component 2)
- PHKB (phosphorylase kinase regulatory subunit beta)
- PIGK (phosphatidylinositol glycan anchor biosynthesis class K)
- POLR2C (RNA polymerase II subunit C)
- QDPR (quinoid dihydropteridine reductase)
- RBKS (ribokinase)
- RNF14 (ring finger protein 14)
- SARAF (store-operated calcium entry associated regulatory factor)
- SATL1 (spermidine/spermine N1-acetyl transferase like 1)
- SCG2 (secretogranin II)
- SCOC (short coiled-coil protein)
- SERINC1 (serine incorporator 1)
- SEZ6L2 (seizure related 6 homolog like 2)
- SIAE (sialic acid acetylesterase)
- SLC30A9 (solute carrier family 30 member 9)
- SLC9B1 (solute carrier family 9 member B1)
- SMPD1 (sphingomyelin phosphodiesterase 1)
- SPRYD7 (SPRY domain containing 7)
- SYP (synaptophysin)
- SYT4 (synaptotagmin 4)
- TERF2IP (TERF2 interacting protein)
- TK2 (thymidine kinase 2)
- TMED4 (transmembrane p24 trafficking protein 4)
- TMEM192 (transmembrane protein 192)
- TMEM245 (transmembrane protein 245)
- TMX4 (thioredoxin related transmembrane protein 4)
- TTC8 (tetratricopeptide repeat domain 8)
- UMAD1 (UBAP1-MVB12-associated (UMA) domain containing 1)
- UPRT (uracil phosphoribosyltransferase homolog)
- USP30 (ubiquitin specific peptidase 30)
